transferase activity, transferring one-carbon groups
Caenorhabditis elegans, Gene Ontology annotations

Catalysis of the transfer of a one-carbon group from one compound (donor) to another (acceptor).

Identifier: GO:0016741
Parent terms: is a transferase activity
Child terms with annotated genes: methyltransferase activity (129); hydroxymethyl-, formyl- and related transferase activity (5); carboxyl- or carbamoyltransferase activity (1)
Aspect: molecular function
Evidence codes: IEA electronic annotation

Genes annotated directly (1):
- tyms-1 (Thymidylate synthase): enables, IEA

Further genes annotated to more specific terms (134):
- M142.8 (Protein-lysine N-methyltransferase M142.8)
- C17E4.11 (Methyltransferase domain-containing protein)
- Y17G7B.18 (putative RNA methyltransferase Y17G7B.18)
- anmt-3 (Nicotinamide N-methyltransferase-like)
- Y45F3A.9 (rRNA methyltransferase 1, mitochondrial)
- prmt-7 (Protein arginine N-methyltransferase 7)
- cmtr-2 (Cap-specific mRNA (nucleoside-2'-O-)-methyltransferase 2)
- metl-2 (tRNA N(3)-methylcytidine methyltransferase)
- nuaf-7 (Protein arginine methyltransferase NDUFAF7 homolog, mitochondrial)
- set-13 (SET domain-containing protein)
- anmt-2 (Nicotinamide N-methyltransferase)
- F22B7.9 (uncharacterized protein)
- fib-1 (rRNA 2'-O-methyltransferase fibrillarin)
- comt-1 (Catechol-O-MethylTransferase family)
- metl-13 (Methyltransferase domain-containing protein)
- lcmt-1 (Leucine carboxyl methyltransferase 1)
- dot-1.1 (Histone-lysine N-methyltransferase, H3 lysine-79 specific)
- mes-4 (Histone-lysine N-methyltransferase mes-4)
- pyr-1 (Glutamine-dependent carbamoyl-phosphate synthase)
- metl-9 (DREV methyltransferase)
- prmt-6 (Methyltransferase domain-containing protein)
- Y49A3A.3 (tRNA:m(4)X modification enzyme TRM13)
- C51E3.9 (Methyltransf_11 domain-containing protein)
- F45G2.9 (rRNA methyltransferase 2, mitochondrial)
- pcm-1 (Protein-L-isoaspartate O-methyltransferase)
- set-2 (Histone-lysine N-methyltransferase set-2)
- vkmt-1 (Protein-lysine methyltransferase vkmt-1)
- M04B2.4 (FAD-dependent oxidoreductase domain-containing protein 1)
- dph-5 (diphthine methyl ester synthase)
- tgs-1 (Trimethylguanosine synthase)
- metl-5 (rRNA N(6)-adenosine-methyltransferase metl-5)
- trmt-10A (tRNA (guanine(9)-N(1))-methyltransferase)
- rrp-8 (Ribosomal RNA-processing protein 8)
- D1053.2 (Histone-lysine N-methyltransferase, H3 lysine-79 specific)
- atic-1 (Bifunctional purine biosynthesis protein ATIC;Phosphoribosylaminoimidazolecarboxamide formyltransferase)
- homt-1 (Alpha N-terminal protein methyltransferase 1)
- nsun-2 (Doublecortin domain-containing protein;SAM-dependent MTase RsmB/NOP-type domain-containing protein;tRNA (cytosine(34)-C(5))-methyltransferase)
- set-32 (SET domain-containing protein)
- nsun-4 (5-cytosine rRNA methyltransferase nsun-4)
- set-1 (Histone-lysine N-methyltransferase set-1;SET domain-containing protein)
- T14B4.1 (tRNA/rRNA methyltransferase SpoU type domain-containing protein)
- alkb-8 (Fe2OG dioxygenase domain-containing protein)
- cmtr-1 (Cap-specific mRNA (nucleoside-2'-O-)-methyltransferase 1)
- C53A5.17 (tRNA (guanine(37)-N(1))-methyltransferase)
- R74.7 (Putative tRNA (cytidine(32)/guanosine(34)-2'-O)-methyltransferase)
- mel-32 (Serine hydroxymethyltransferase)
- set-21 (SET domain-containing protein)
- mett-10 (U6 small nuclear RNA (adenine-(43)-N(6))-methyltransferase)
- metl-6 (tRNA N(3)-methylcytidine methyltransferase)
- F40F9.10 (tRNA(Phe) (4-demethylwyosine(37)-C(7)) aminocarboxypropyltransferase)
- set-6 (Histone-lysine N-methyltransferase set-6)
- damt-1 (DNA N6-methyl methyltransferase)
- pmt-2 (Phosphoethanolamine N-methyltransferase 2)
- set-10 (MYND-type domain-containing protein)
- comt-3 (Catechol O-methyltransferase domain-containing protein 1)
- metr-1 (putative methionine synthase)
- prmt-9 (PRotein arginine MethylTransferase)
- strm-1 (Sterol 4-C-methyltransferase strm-1)
- dot-1.5 (Histone-lysine N-methyltransferase, H3 lysine-79 specific)
- dot-1.2 (Histone-lysine N-methyltransferase, H3 lysine-79 specific)
- metl-18 (protein-histidine N-methyltransferase)
- met-2 (Histone-lysine N-methyltransferase met-2)
- henn-1 (Small RNA 2'-O-methyltransferase)
- R119.5 (Protein-L-isoaspartate O-methyltransferase domain-containing protein 1)
- set-18 (Histone-lysine N-methyltransferase set-18)
- etfm-1 (Electron transfer flavoprotein beta subunit lysine methyltransferase homolog)
- emg-1 (Ribosomal RNA small subunit methyltransferase nep-1)
- set-26 (Histone-lysine N-methyltransferase set-26)
- nemt-1 (Methyltransferase type 11 domain-containing protein)
- set-15 (SET domain-containing protein)
- tag-72 (mRNA cap guanine-N(7) methyltransferase)
- Y39A1A.21 (ATP synthase subunit C lysine N-methyltransferase)
- trm-1 (tRNA (guanine(26)-N(2))-dimethyltransferase)
- M01E11.1 (Protein-S-isoprenylcysteine O-methyltransferase)
- prmt-1 (Protein arginine N-methyltransferase 1)
- Y34B4A.7 (Methyltransferase-like protein 13)
- C04F5.8 (tRNA (guanine(46)-N(7))-methyltransferase)
- prmt-5 (Protein arginine N-methyltransferase 5)
- comt-2 (Catechol O-methyltransferase domain-containing protein 1)
- C52B9.8 (Methyltransferase-like protein 13)
- trm-61A (tRNA (adenine(58)-N(1))-methyltransferase catalytic subunit TRMT61A)
- set-29 (SET domain-containing protein)
- F29B9.1 (Protein-lysine N-methyltransferase CELE_F29B9.1)
- Y48E1C.2 (carnosine N-methyltransferase)
- set-25 (Histone-lysine N-methyltransferase set-25)
- agt-1 (Methylated-DNA--protein-cysteine methyltransferase)
- C23G10.7 (putative tRNA (uracil-O(2)-)-methyltransferase)
- trm-2A (RRM domain-containing protein;tRNA (uracil(54)-C(5))-methyltransferase)
- Y71F9AL.1 (tRNA (guanine(10)-N(2))-methyltransferase TRMT11)
- thum-3 (THUMP domain-containing protein)
- nuaf-5 (Arginine-hydroxylase NDUFAF5, mitochondrial)
- set-30 (MYND-type domain-containing protein)
- set-23 (putative histone-lysine N-methyltransferase set-23)
- T13G4.4 (Hcy-binding domain-containing protein)
- comt-5 (O-methyltransferase)
- E02H1.1 (putative dimethyladenosine transferase)
- prmt-4 (Methyltransferase domain-containing protein)
- F31D4.2 (Sugar phosphate phosphatase)
- pmt-1 (Phosphoethanolamine N-methyltransferase 1)
- met-1 (Histone-lysine N-methyltransferase)
- set-17 (Histone-lysine N-methyltransferase set-17)
- metl-17 (Methyltransferase-like protein 17, mitochondrial)
- tfbm-1 (Dimethyladenosine transferase 1, mitochondrial)
- R08D7.4 (Complex 1 LYR protein domain-containing protein;Complex1_LYR_dom domain-containing protein)
- gcst-1 (Aminomethyltransferase)
- set-20 (SET domain-containing protein)
- F33A8.4 (CTCHY-type domain-containing protein)
- set-27 (protein-histidine N-methyltransferase)
- set-14 (SET domain-containing protein 14)
- set-12 (SET domain-containing protein)
- nsun-5 (26S rRNA (cytosine-C(5))-methyltransferase nsun-5)
- set-19 (SET domain-containing protein)
- coq-5 (2-methoxy-6-polyprenyl-1,4-benzoquinol methylase, mitochondrial)
- mtq-2 (Methyltransferase HEMK2)
- icmt-1 (Protein-S-isoprenylcysteine O-methyltransferase)
- metl-1 (tRNA (guanine-N(7)-)-methyltransferase)
- set-11 (SET domain-containing protein)
- C27F2.4 (Methyltransferase BUD23)
- comt-4 (O-methyltransferase)
- lin-59 (putative histone-lysine N-methyltransferase lin-59)
- set-9 (Histone-lysine N-methyltransferase set-9)
- nsun-1 (26S rRNA (cytosine-C(5))-methyltransferase nsun-1)
- F38B6.4 (Phosphoribosylglycinamide formyltransferase)
- dot-1.3 (Histone-lysine N-methyltransferase, H3 lysine-79 specific)
- H06I04.3 (Putative rRNA methyltransferase;rRNA methyltransferase)
- coq-3 (Ubiquinone biosynthesis O-methyltransferase, mitochondrial)
- mes-2 (Histone-lysine N-methyltransferase mes-2)
- dot-1.4 (Histone-lysine N-methyltransferase, H3 lysine-79 specific)
- set-4 (Histone-lysine N-methyltransferase Suv4-20)
- anmt-1 (Nicotinamide N-methyltransferase)
- H20J04.9 (Methyltransferase domain-containing protein)
- C35D10.12 (Methyltransferase type 11 domain-containing protein)
- set-8 (SET domain-containing protein)
- set-16 (PHD-type domain-containing protein)
